GO term: amino acid catabolic process
Species: Mus musculus
Database: Gene Ontology annotations
Description: The chemical reactions and pathways resulting in the breakdown of amino acids, organic acids containing one or more amino substituents.
Identifier: GO:0009063
Synonyms: amino acid breakdown; amino acid catabolism; amino acid degradation; cellular amino acid catabolic process
Parent terms: is a amino acid metabolic process; is a catabolic process
Child terms with annotated genes: L-arginine catabolic process (8); L-asparagine catabolic process (1); L-aspartate catabolic process (5); L-glutamate catabolic process (12); L-glutamine catabolic process (10); glycine catabolic process (4); L-histidine catabolic process (5); L-phenylalanine catabolic process (7); L-proline catabolic process (4); L-serine catabolic process (6); L-threonine catabolic process (4); L-tryptophan catabolic process (10); L-tyrosine catabolic process (6); L-ornithine catabolic process (1); branched-chain amino acid catabolic process (25); L-methionine catabolic process (1); GABA catabolic process (2); L-selenocysteine catabolic process (1); L-citrulline catabolic process (1); L-cysteine catabolic process (4); trans-4-hydroxy-L-proline catabolic process (4); L-lysine catabolic process (10); D-amino acid catabolic process (2); beta-alanine catabolic process (1); L-alanine catabolic process (4); L-homocysteine catabolic process (3)
Aspect: biological process
Evidence codes: IBA biological aspect of ancestor; IDA direct assay; IEA electronic annotation; IGI genetic interaction; IMP mutant phenotype; ISO sequence orthology; TAS traceable author statement

Genes annotated directly (16):
- Pipox (pipecolic acid oxidase): involved in, IDA (occurs in brain) PMID:25214427
- Aadat (aminoadipate aminotransferase): involved in, IGI with Aldh7a1 PMID:39661514; ISO PMID:12126930
- Il4i1 (interleukin 4 induced 1): involved in, IBA
- Crym (crystallin, mu): involved in, IDA (occurs in brain) PMID:25214427
- Bckdhb (branched chain ketoacid dehydrogenase E1, beta polypeptide): acts upstream of or within, TAS PMID:8268236
- Etfb (electron transferring flavoprotein, beta polypeptide): involved in, IEA; ISO
- Dhtkd1 (dehydrogenase E1 and transketolase domain containing 1): involved in, IMP PMID:28545977
- Etfa (electron transferring flavoprotein, alpha polypeptide): involved in, IEA; ISO
- Dlst (dihydrolipoamide S-succinyltransferase): involved in, ISO PMID:32695416
- Glud1 (glutamate dehydrogenase 1): involved in, IEA
- Lao1 (L-amino acid oxidase 1): acts upstream of or within, IDA PMID:11907037 | involved in, IBA
- Dao (D-amino acid oxidase): involved in, IDA (occurs in brain) PMID:25214427
- Aldh7a1 (aldehyde dehydrogenase family 7, member A1): involved in, IMP PMID:32969477; IMP PMID:39661514
- 4930438A08Rik (RIKEN cDNA 4930438A08 gene): involved in, IBA
- Prodh2 (proline dehydrogenase (oxidase) 2): involved in, IEA
- Gcdh (glutaryl-Coenzyme A dehydrogenase): involved in, IGI with Aass PMID:32567100

Further genes annotated to more specific terms (96):
- Kyat3 (kynurenine aminotransferase 3)
- Hdc (histidine decarboxylase)
- Tdo2 (tryptophan 2,3-dioxygenase)
- Otc (ornithine transcarbamylase)
- Padi3 (peptidyl arginine deiminase, type III)
- Ddah1 (dimethylarginine dimethylaminohydrolase 1)
- Hsd17b10 (hydroxysteroid (17-beta) dehydrogenase 10)
- Sds (serine dehydratase)
- Hibadh (3-hydroxyisobutyrate dehydrogenase)
- Aass (aminoadipate-semialdehyde synthase)
- Arg1 (arginase, liver)
- Cdo1 (cysteine dioxygenase 1, cytosolic)
- Agxt2 (alanine-glyoxylate aminotransferase 2)
- Acmsd (amino carboxymuconate semialdehyde decarboxylase)
- Bcat1 (branched chain aminotransferase 1, cytosolic)
- Nos3 (nitric oxide synthase 3, endothelial cell)
- Asrgl1 (asparaginase like 1)
- Ppm1k (protein phosphatase 1K (PP2C domain containing))
- Adss2 (adenylosuccinate synthase 2)
- Mtrr (5-methyltetrahydrofolate-homocysteine methyltransferase reductase)
- Agxt (alanine-glyoxylate aminotransferase)
- Pcx (pyruvate carboxylase)
- Pycr3 (pyrroline-5-carboxylate reductase 3)
- Afmid (arylformamidase)
- Gldc (glycine decarboxylase)
- Tdh (L-threonine dehydrogenase)
- Gls (glutaminase)
- Mat1a (methionine adenosyltransferase 1A)
- Hmgcl (3-hydroxy-3-methylglutaryl-Coenzyme A lyase)
- Hibch (3-hydroxyisobutyryl-Coenzyme A hydrolase)
- Bcat2 (branched chain aminotransferase 2, mitochondrial)
- Ppat (phosphoribosyl pyrophosphate amidotransferase)
- Ddo (D-aspartate oxidase)
- Mccc1 (methylcrotonoyl-Coenzyme A carboxylase 1 (alpha))
- Gcsh (glycine cleavage system protein H (aminomethyl carrier))
- Pycr1 (pyrroline-5-carboxylate reductase 1)
- Bckdha (branched chain ketoacid dehydrogenase E1, alpha polypeptide)
- Tat (tyrosine aminotransferase)
- Blmh (bleomycin hydrolase)
- Pah (phenylalanine hydroxylase)
- Nos1 (nitric oxide synthase 1, neuronal)
- Uroc1 (urocanase domain containing 1)
- Hpd (4-hydroxyphenylpyruvic acid dioxygenase)
- Rimkla (ribosomal modification protein rimK-like family member A)
- Gpt (glutamic pyruvic transaminase, soluble)
- Hmgcll1 (3-hydroxymethyl-3-methylglutaryl-Coenzyme A lyase-like 1)
- Shmt1 (serine hydroxymethyltransferase 1 (soluble))
- Bckdk (branched chain ketoacid dehydrogenase kinase)
- Aldh18a1 (aldehyde dehydrogenase 18 family, member A1)
- Ftcd (formiminotransferase cyclodeaminase)
- Slc25a44 (solute carrier family 25, member 44)
- Ido2 (indoleamine 2,3-dioxygenase 2)
- Dld (dihydrolipoamide dehydrogenase)
- Echs1 (enoyl Coenzyme A hydratase, short chain, 1, mitochondrial)
- Acadsb (acyl-Coenzyme A dehydrogenase, short/branched chain)
- Sdsl (serine dehydratase-like)
- Got1 (glutamic-oxaloacetic transaminase 1, soluble)
- Ass1 (argininosuccinate synthetase 1)
- Aldh6a1 (aldehyde dehydrogenase family 6, subfamily A1)
- Gnmt (glycine N-methyltransferase)
- Aldh5a1 (aldhehyde dehydrogenase family 5, subfamily A1)
- Hgd (homogentisate 1, 2-dioxygenase)
- Abat (4-aminobutyrate aminotransferase)
- Kmo (kynurenine 3-monooxygenase)
- Gstz1 (glutathione transferase zeta 1 (maleylacetoacetate isomerase))
- Mccc2 (methylcrotonoyl-Coenzyme A carboxylase 2 (beta))
- Amt (aminomethyltransferase)
- Glul (glutamate-ammonia ligase)
- Fah (fumarylacetoacetate hydrolase)
- Scly (selenocysteine lyase)
- Auh (AU RNA binding protein/enoyl-coenzyme A hydratase)
- Haao (3-hydroxyanthranilate 3,4-dioxygenase)
- Csad (cysteine sulfinic acid decarboxylase)
- Gcat (glycine C-acetyltransferase (2-amino-3-ketobutyrate-coenzyme A ligase))
- Acat1 (acetyl-Coenzyme A acetyltransferase 1)
- Nos2 (nitric oxide synthase 2, inducible)
- Amdhd1 (amidohydrolase domain containing 1)
- Hoga1 (4-hydroxy-2-oxoglutarate aldolase 1)
- Shmt2 (serine hydroxymethyltransferase 2 (mitochondrial))
- Aldh4a1 (aldehyde dehydrogenase 4 family, member A1)
- Cbs (cystathionine beta-synthase)
- Gpt2 (glutamic pyruvate transaminase (alanine aminotransferase) 2)
- Hal (histidine ammonia lyase)
- Acad8 (acyl-Coenzyme A dehydrogenase family, member 8)
- Agmat (agmatinase)
- Ivd (isovaleryl coenzyme A dehydrogenase)
- Got2 (glutamatic-oxaloacetic transaminase 2, mitochondrial)
- Gad1 (glutamate decarboxylase 1)
- Ido1 (indoleamine 2,3-dioxygenase 1)
- Rimklb (ribosomal modification protein rimK-like family member B)
- Pycr2 (pyrroline-5-carboxylate reductase family, member 2)
- Gls2 (glutaminase 2 (liver, mitochondrial))
- Prodh (proline dehydrogenase)
- Kynu (kynureninase)
- Oat (ornithine aminotransferase)
- Dbt (dihydrolipoamide branched chain transacylase E2)
